Set: Joint Hyperflexibility
Species: Homo sapiens
Database: Harmonizome dataset DisGeNET Gene-Phenotype Associations
Link: https://www.disgenet.org/browser/0/1/0/C3553764
Set type: phenotype
Association: gene-phenotype associations curated from genetic association studies
Measurement: genetic association by data aggregation from genome-wide association and other genetic association studies

Genes (180):
XYLT2, TGFBR1, DPF2, XYLT1, TNXB, VPS37A, B4GALT7, EED, HNF1B, SMARCA4, RBBP8, SMARCB1, SEMA5A, KRAS, FBN1, STAT3, TGDS, PTEN, ORC1, FLNA, MRAS, P4HB, EZH2, TRIP11, COL1A1,
SEC24D, HRAS, MAPK1, C1R, COL5A1, COL9A3, KLC4, RAP1B, ADAMTS2, GMNN, CTNND2, COMT, ABCC9, CCDC8, DDRGK1, LONP1, COL3A1, PCNT, EXOC6B, LIG4, CDT1, PTDSS1, LZTR1, MED12, SLC6A8,
ZDHHC9, RPS6KA3, PEX6, EXT1, LIMK1, TBX1, IFT52, ATR, COL9A2, TGFBR2, SMOC1, LMNA, ENPP1, PIK3CA, SMARCE1, ZNF469, HNF4A, GTF2I, LOXL3, CPAP, RYR1, IFT122, JMJD1C, SUZ12, SIN3A,
B3GALT6, SOS1, KDM6A, PIK3R1, ARID1B, RIT1, TGFB2, FGFR3, SOX4, ABCC6, WDR19, COL9A1, KIF22, EFEMP2, RRAS, LMX1B, SOX11, KAT6B, SLC2A10, NRAS, ORC4, HDAC4, ARID2, RASA2, RFC2,
WDR35, KMT2D, PTPN11, BRAF, SLC9A6, FBLN5, GDF5, ATP7A, ARVCF, CUL7, SEC24C, CEP152, COMP, CUL4B, ARID1A, ATRIP, C12orf57, HOXD13, UFD1, ALDH18A1, NPR2, UPF3B, PRDM5, COL2A1, CDC6,
COL18A1, C1S, RAP1A, GTF2IRD1, ELN, NOTCH2, TBL2, TONSL, UBE3A, PTCH1, SOS2, TRPS1, RREB1, PTHLH, PAX2, PLK4, GORAB, SEC23A, COL11A1, SLC26A2, CANT1, NSD1, HIRA, CENPE, EFNB1,
FGD1, PLOD1, NOTCH3, SKI, SMARCC2, PYCR1, TRAIP, ANTXR1, TAB2, SATB2, OBSL1, BAZ1B, ORC6, A2ML1, COL5A2, BCR, OCRL, VPS13B, CDC45, NFIX, CRKL, PHF6, SRCAP, COL1A2, IFT43,
CLIP2, FLNB, GP1BB, NSUN2, RAF1
